# ribosome-associated ubiquitin-dependent protein catabolic process

Organism: Danio rerio
Source: Gene Ontology annotations
Aspect: biological process
Evidence codes: IBA biological aspect of ancestor; IEA electronic annotation; ISS sequence or structural similarity

The chemical reactions and pathways resulting in the breakdown of a protein or peptide encoded by an aberrant message and associated with a stalled ribosome. Degradation is initiated by the covalent attachment of a ubiquitin group, or multiple ubiquitin groups, to the ribosome-associated protein.

Genes annotated directly (6):
- ascc3 (activating signal cointegrator 1 complex subunit 3): involved in, ISS
- ltn1 (listerin E3 ubiquitin protein ligase 1): involved in, IEA
- rnf10 (ring finger protein 10): involved in, IBA
- trip4 (thyroid hormone receptor interactor 4): involved in, IBA
- znf574 (zinc finger protein 574): involved in, ISS
- znf598 (zinc finger protein 598): involved in, ISS

Further genes annotated to more specific terms (1):
nemf

Identifier: GO:1990116
Synonyms: ribosome-associated ubiquitin-dependent protein breakdown; ribosome-associated ubiquitin-dependent protein catabolism; ribosome-associated ubiquitin-dependent protein degradation
Parent terms: is a proteasome-mediated ubiquitin-dependent protein catabolic process
Child terms with annotated genes: CAT tailing (1)
